Epithelial cell, Bone
Mus musculus, CellMarker 2.0

Cell Ontology: CL:0000066
Papers: Cellular Heterogeneity and Lineage Restriction during Mouse Digit Tip Regeneration at Single-Cell Resolution. Developmental cell 2020 (PMID 32097654)
Tissue: Bone
Condition: normal

Marker genes (3):
- Krt14 (keratin 14): experiment (PMID 32097654)
- Perp (PERP, TP53 apoptosis effector): experiment (PMID 32097654)
- Krt42 (keratin 42): experiment (PMID 32097654)
